Organism: Homo sapiens
Source: Harmonizome dataset GeneSigDB Published Gene Signatures
Set type: PubMedID
Association: gene-PubMedID associations by PubMedID of publication reporting gene signature
Measurement: association by data aggregation

Genes (27):
- AKR1C2 (aldo-keto reductase family 1 member C2)
- PSMD12 (proteasome 26S subunit, non-ATPase 12)
- DKK1 (dickkopf Wnt signaling pathway inhibitor 1)
- RPL38 (ribosomal protein L38)
- ZBTB4 (zinc finger and BTB domain containing 4)
- EPS8L2 (EPS8 signaling adaptor L2)
- HSPA1B (heat shock protein family A (Hsp70) member 1B)
- NQO1 (NAD(P)H quinone dehydrogenase 1)
- FDXR (ferredoxin reductase)
- MT1X (metallothionein 1X)
- RCBTB1 (RCC1 and BTB domain containing protein 1)
- EGR1 (early growth response 1)
- PLA2R1 (phospholipase A2 receptor 1)
- MT2A (metallothionein 2A)
- MIA2 (MIA SH3 domain ER export factor 2)
- LRP6 (LDL receptor related protein 6)
- UTP25 (UTP25 small subunit processome component)
- SLC35B3 (solute carrier family 35 member B3)
- DDIT3 (DNA damage inducible transcript 3)
- HMOX1 (heme oxygenase 1)
- PPP2CB (protein phosphatase 2 catalytic subunit beta)
- GDF15 (growth differentiation factor 15)
- PSMD3 (proteasome 26S subunit, non-ATPase 3)
- EDN1 (endothelin 1)
- MT1H (metallothionein 1H)
- FAS (Fas cell surface death receptor)
- LIF (LIF interleukin 6 family cytokine)

Gene list: 12414654-Table2
Study: PMID:12414654
Link: http://genesigdb.org/genesigdb/signaturedetail.jsp?signatureId=12414654-Table2
